PMC8103922-peerj-09-11377-s005.xlsx-HER2-enriched-Gene ERBB2
Homo sapiens, Enrichr library Rummagene kinases

Study: PMC8103922
Set type: gene sets mined from supplementary tables of open-access papers
Resource: https://rummagene.com/

Genes (101):
- ABCC12 (ATP binding cassette subfamily C member 12)
- ADAMTS14 (ADAM metallopeptidase with thrombospondin type 1 motif 14)
- AMH (anti-Mullerian hormone)
- ANKS4B (ankyrin repeat and sterile alpha motif domain containing 4B)
- ASCL4 (achaete-scute family bHLH transcription factor 4)
- ATP1A3 (ATPase Na+/K+ transporting subunit alpha 3)
- BFSP2 (beaded filament structural protein 2)
- BIRC5 (baculoviral IAP repeat containing 5)
- BRINP3 (BMP/retinoic acid inducible neural specific 3)
- CA9 (carbonic anhydrase 9)
- CALHM3 (calcium homeostasis modulator 3)
- CAPSL (calcyphosine like)
- CDH7 (cadherin 7)
- CENPA (centromere protein A)
- CHRNA4 (cholinergic receptor nicotinic alpha 4 subunit)
- CLDN14 (claudin 14)
- CNTNAP2 (contactin associated protein 2)
- COL11A1 (collagen type XI alpha 1 chain)
- DMRTA2 (DMRT like family A2)
- DPYSL5 (dihydropyrimidinase like 5)
- E2F8 (E2F transcription factor 8)
- EPO (erythropoietin)
- FGF5 (fibroblast growth factor 5)
- FIBCD1 (fibrinogen C domain containing 1)
- FOXE3 (forkhead box E3)
- FSD1 (fibronectin type III and SPRY domain containing 1)
- GABRD (gamma-aminobutyric acid type A receptor subunit delta)
- GAL3ST2 (galactose-3-O-sulfotransferase 2)
- GALR2 (galanin receptor 2)
- GATA4 (GATA binding protein 4)
- GATA5 (GATA binding protein 5)
- GRM8 (glutamate metabotropic receptor 8)
- GUCA1A (guanylate cyclase activator 1A)
- GUCA1ANB-GUCA1A (GUCA1ANB-GUCA1A readthrough)
- H3C13 (H3 clustered histone 13)
- H3C14 (H3 clustered histone 14)
- H3C15 (H3 clustered histone 15)
- HAPLN1 (hyaluronan and proteoglycan link protein 1)
- HOXB13 (homeobox B13)
- HOXC12 (homeobox C12)
- IGF2BP1 (insulin like growth factor 2 mRNA binding protein 1)
- ISL2 (ISL LIM homeobox 2)
- ITPKA (inositol-trisphosphate 3-kinase A)
- IYD (iodotyrosine deiodinase)
- JAKMIP1 (janus kinase and microtubule interacting protein 1)
- KCNJ10 (potassium inwardly rectifying channel subfamily J member 10)
- KCNK12 (potassium two pore domain channel subfamily K member 12)
- KCNK9 (potassium two pore domain channel subfamily K member 9)
- KIF18B (kinesin family member 18B)
- KIF1A (kinesin family member 1A)
- KISS1R (KISS1 receptor)
- KREMEN2 (kringle containing transmembrane protein 2)
- LHX2 (LIM homeobox 2)
- LRFN2 (leucine rich repeat and fibronectin type III domain containing 2)
- MARCHF4 (membrane associated ring-CH-type finger 4)
- MNX1 (motor neuron and pancreas homeobox 1)
- MT3 (metallothionein 3)
- MUC2 (mucin 2, oligomeric mucus/gel-forming)
- NEIL3 (nei like DNA glycosylase 3)
- NETO1 (neuropilin and tolloid like 1)
- NEUROD2 (neuronal differentiation 2)
- NKX3-2 (NK3 homeobox 2)
- NOTUM (notum, palmitoleoyl-protein carboxylesterase)
- NTSR1 (neurotensin receptor 1)
- NXPH1 (neurexophilin 1)
- PAX1 (paired box 1)
- PAX7 (paired box 7)
- PITX1 (paired like homeodomain 1)
- PLPP4 (phospholipid phosphatase 4)
- PLPPR5 (phospholipid phosphatase related 5)
- PNPLA1 (patatin like domain 1, omega-hydroxyceramide transacylase)
- PRKCG (protein kinase C gamma)
- PROC (protein C, inactivator of coagulation factors Va and VIIIa)
- PTPRN (protein tyrosine phosphatase receptor type N)
- RIIAD1 (regulatory subunit of type II PKA R-subunit domain containing 1)
- RRM2 (ribonucleotide reductase regulatory subunit M2)
- SALL4 (spalt like transcription factor 4)
- SCT (secretin)
- SLC24A2 (solute carrier family 24 member 2)
- SLC35D3 (solute carrier family 35 member D3)
- SLC5A5 (solute carrier family 5 member 5)
- SLCO5A1 (solute carrier organic anion transporter family member 5A1)
- SRD5A2 (steroid 5 alpha-reductase 2)
- STXBP5L (syntaxin binding protein 5L)
- SYT5 (synaptotagmin 5)
- TERT (telomerase reverse transcriptase)
- TH (tyrosine hydroxylase)
- TLX1 (T cell leukemia homeobox 1)
- TMEM171 (transmembrane protein 171)
- TMEM215 (transmembrane protein 215)
- TMEM92 (transmembrane protein 92)
- TNIP3 (TNFAIP3 interacting protein 3)
- TNNI3 (troponin I3, cardiac type)
- TNR (tenascin R)
- TROAP (trophinin associated protein)
- ULBP1 (UL16 binding protein 1)
- ULBP2 (UL16 binding protein 2)
- ULBP3 (UL16 binding protein 3)
- VGF (VGF nerve growth factor inducible)
- WT1 (WT1 transcription factor)
- XIRP1 (xin actin binding repeat containing 1)
